Factor: ZNF600 (zinc finger protein 600) (part 1 of 2)
Species: Homo sapiens
Database: GTRD 20.06
Method: at least one ChIP-seq meta-cluster of the factor in the promoter, -1000 to +100 bp from the transcription start site

Bound genes (4399):
A2M-AS1, AAAS, AAGAB, ABCA17P, ABCA2, ABCA3, ABCB6, ABCB9, ABCC1, ABCC5-AS1, ABCD3, ABCE1, ABCF2, ABHD11, ABHD12, ABHD16A, ABHD3, ABI3BP, ABITRAM, ABLIM1, ABR, ABRACL, ABT1, ABTB3, AC001226.1,
AC002470.1, AC002550.2, AC003982.1, AC004233.3, AC004771.3, AC004803.1, AC004908.2, AC005041.3, AC005262.2, AC005392.3, AC005393.1, AC005625.1, AC005759.1, AC005972.1, AC005972.3, AC006026.3, AC006238.1, AC006357.1, AC006947.1, AC007029.1, AC007250.1, AC007448.3, AC007563.2, AC007881.3, AC008522.1,
AC008735.2, AC008897.2, AC009093.4, AC009464.1, AC009812.1, AC010205.1, AC010223.1, AC010547.2, AC010761.2, AC010776.2, AC010907.2, AC010997.5, AC011753.2, AC012306.2, AC012615.4, AC012645.4, AC013480.1, AC013565.3, AC015818.2, AC015849.2, AC015871.4, AC015936.2, AC016526.4, AC016876.3, AC017048.3,
AC017083.1, AC018730.1, AC020765.2, AC021016.3, AC021491.3, AC022509.3, AC022916.1, AC022966.1, AC023034.2, AC023389.1, AC023794.6, AC027307.1, AC034102.4, AC064801.1, AC064807.3, AC067930.1, AC068389.2, AC068580.1, AC068790.6, AC069213.1, AC073263.2, AC074050.2, AC078850.2, AC079305.1, AC079790.1,
AC084018.2, AC087280.2, AC087388.1, AC087521.3, AC087752.3, AC090115.1, AC090116.1, AC090607.5, AC090630.1, AC091045.1, AC091965.1, AC092119.3, AC092468.1, AC092720.1, AC096649.1, AC097065.2, AC097358.2, AC097532.2, AC098614.1, AC100793.2, AC104695.4, AC105020.6, AC106795.3, AC107373.2, AC108134.3,
AC108142.1, AC110285.5, AC113398.2, AC115618.1, AC116025.2, AC117383.1, AC121757.1, AC123768.2, AC128687.2, AC131235.3, AC134043.2, AC134312.1, AC135178.4, AC136777.1, AC139493.2, AC140725.1, AC142472.1, AC147067.1, AC239799.1, AC243547.2, AC245041.2, ACACB, ACAD10, ACADM, ACAP2,
ACAT2, ACBD3, ACBD7, ACCS, ACE, ACIN1, ACOT7, ACSF2, ACSL3, ACSL6, ACTMAP, ACTN4, ACVR1, ACVR1B, ACVR1C, AD000671.3, AD001527.1, ADAM10, ADAM15, ADAM9, ADAMTS1, ADAMTS10, ADAMTS19, ADAMTS3, ADAMTS9,
ADAMTSL4, ADAMTSL5, ADAP1, ADAT2, ADAT3, ADCYAP1, ADD3-AS1, ADGRA1, ADGRA2, ADGRA3, ADGRB2, ADGRB3, ADGRD2, ADGRL2, ADIG, ADNP-AS1, ADPGK, ADPGK-AS1, ADRA1A, ADRA1D, ADRA2C, ADRB1, ADSL, AEBP2, AF111167.1,
AFAP1, AFF3, AFF4, AFF4-DT, AFG3L2, AGAP3, AGFG2, AGK, AGK-DT, AGPAT1, AGPAT3, AGPAT5, AGTRAP, AHCY, AHCYL1, AHCYL2, AHI1, AHI1-DT, AHNAK2, AHRR, AHSA1, AHSA2P, AIFM1, AIMP2, AIRIM,
AJUBA, AK3, AK4, AK7, AKAP10, AKAP12, AKAP13, AKAP7, AKAP8, AKIRIN2, AKR1D1, AKT1S1, AKT2, AKT3, AL009181.1, AL020996.1, AL023881.1, AL031432.3, AL031710.2, AL034428.1, AL034548.1, AL078587.1, AL109614.1, AL121970.1, AL132796.2,
AL133343.1, AL133396.2, AL136298.1, AL136309.4, AL138831.2, AL138966.2, AL139161.1, AL139246.5, AL157888.1, AL158211.2, AL158211.3, AL160411.1, AL161640.1, AL161756.1, AL162497.1, AL162595.2, AL353801.3, AL356289.1, AL356859.1, AL357314.1, AL359636.1, AL359711.2, AL359915.1, AL360181.4, AL365436.2,
AL392046.1, AL450344.3, AL512598.1, AL512604.3, AL512791.1, AL513320.1, AL583722.4, AL645608.1, AL645608.8, AL645939.4, AL662884.1, AL691403.2, ALDH1B1, ALDH6A1, ALDOA, ALG10, ALG2, ALG5, ALKBH3-AS1, ALKBH6, ALKBH7, ALKBH8, AMBRA1, AMD1, AMIGO1,
AMMECR1L, AMN, AMPD2, AMPD3, AMPH, ANAPC10, ANAPC2, ANAPC4, ANAPC5, ANGPTL4, ANGPTL6, ANK2, ANKLE2, ANKRD13A, ANKRD2, ANKRD22, ANKRD24, ANKRD27, ANKRD29, ANKRD31, ANKRD33B, ANKRD34A, ANKRD36B, ANKRD36C, ANKRD53,
ANKRD61, ANO6, ANO8, ANTKMT, ANXA11, ANXA2, AP000781.1, AP000821.1, AP000911.1, AP001107.2, AP001107.3, AP001267.2, AP001412.1, AP001437.1, AP001469.1, AP001476.1, AP001619.1, AP001626.1, AP002433.1, AP005432.1, AP007216.2, AP1G1, AP1S2, AP2A2, AP3M1,
AP3S2, AP4M1, AP5M1, APBA3, APBB2, APC, APC2, APEH, APH1B, APLP1, APOLD1, APOO, APTX, AQP10, AQP4, ARAP1, ARAP2, ARAP3, ARB2A, AREL1, ARF1, ARFGEF2, ARHGAP10, ARHGAP23, ARHGAP26,
ARHGAP29-AS1, ARHGAP4, ARHGAP42, ARHGAP42-AS1, ARHGAP45, ARHGDIA, ARHGEF1, ARHGEF11, ARHGEF16, ARHGEF17-AS1, ARHGEF19, ARHGEF2, ARHGEF3, ARHGEF37, ARHGEF5, ARHGEF6, ARHGEF7-AS2, ARID1B, ARID2, ARID5A, ARID5B, ARL14EP, ARL2, ARL2-SNX15, ARL2BP,
ARL4A, ARL4D, ARL5B, ARL6IP6, ARL8B, ARMC6, ARMC7, ARMH4, ARNT2, ARNT2-DT, ARPP19, ARRB1, ARRB2, ARRDC1, ARRDC3, ARSK, ART5, ARV1, ARVCF, ASAH2B, ASB13, ASB7, ASCC1, ASIC2, ASL,
ASPG, ASPH, ASXL1, ASXL2, ASXL3, ATAD3A, ATF6, ATF6-DT, ATF7, ATF7-NPFF, ATF7IP, ATG13, ATG2A, ATG2B, ATG4A, ATG4B, ATG4C, ATIC, ATL2, ATM, ATN1, ATOH8, ATOSA, ATP10D, ATP11A,
ATP13A2, ATP13A3, ATP1A1, ATP1A3, ATP1B1, ATP23, ATP2A2, ATP2A3, ATP2B4, ATP5F1A, ATP5PD, ATP5PO, ATP6V0A1, ATP6V0A2, ATP6V0E1, ATP6V1B2, ATP6V1C1, ATP6V1D, ATP8A2, ATPAF1, ATPAF2, ATPSCKMT, ATRNL1, ATXN1, ATXN10,
ATXN7, ATXN7L1, AVL9, AXIN1, AXIN2, AXL, AZIN1, B3GALNT1, B3GAT1, B3GLCT, B3GNT5, B4GALT1, B4GALT2, B4GALT3, B4GALT4, B4GAT1, B4GAT1-DT, B9D1, BABAM2, BACE1, BACE2, BAG5, BAG6, BAIAP3, BANF1,
BARX2, BAZ2A, BBIP1, BBS10, BBS2, BBS4, BBS7, BBS7-DT, BBX, BCAS3, BCDIN3D-AS1, BCKDK, BCL10, BCL2, BCL2L13, BCL3, BCL9, BCL9L, BCO1, BCRP2, BDNF, BEGAIN, BEST4, BFSP1, BHLHE41,
BICC1, BICD1, BICDL1, BIN1, BIRC2, BIRC3, BIRC7, BLCAP, BLOC1S3, BLTP1, BLTP3B, BLVRA, BMAL1, BMERB1, BMI1, BMP1, BMP2K, BMP4, BMP8A, BMP8B, BMPR1B, BMS1P4, BMS1P4-AGAP5, BNC2, BNIP3L,
BOD1, BOLA1, BOP1, BPHL, BPTF, BRAP, BRCA1, BRCC3, BRF1, BRF2, BRINP2, BSG, BTBD6, BTF3L4, BTG1, BZW1, BZW1-AS1, BZW2, C10orf143, C10orf53, C10orf88, C11orf58, C11orf91, C11orf96, C12orf57,
C12orf75, C15orf40, C15orf61, C16orf95-DT, C19orf12, C19orf47, C1GALT1, C1GALT1C1, C1orf52, C1orf53, C1QBP, C1QTNF2, C1QTNF6, C20orf204, C5orf47, C6orf58, C6orf89, C8orf34, C8orf88, CA13, CA5B, CA5BP1, CAB39, CABLES2, CABP1,
CABP1-DT, CACFD1, CACHD1, CACNA1E, CACNA1H, CACNB3, CACNB4, CACUL1, CADM1, CADM2, CADM4, CADPS2, CAGE1, CALCA, CALD1, CALM1, CALM2, CAMK4, CAMKMT, CAMSAP1, CAMSAP2, CAMTA2, CAND1, CANX, CAP1,
CAP2, CAPN12, CAPN14, CAPN2, CAPN5, CAPNS1, CAPZB, CARD10, CARD8, CARD8-AS1, CARHSP1, CARHSP1-DT, CARM1, CARS2, CASC9, CASK, CASP2, CASP3, CASP8, CASP8AP2, CASTOR1, CASTOR3P, CATSPERD, CAV1, CBFA2T2,
CBFB, CBLN3, CBR3-AS1, CBX5, CC2D2A, CCAR2, CCDC12, CCDC136, CCDC15, CCDC150, CCDC159, CCDC167, CCDC174, CCDC175, CCDC180, CCDC192, CCDC22, CCDC24, CCDC57, CCDC62, CCDC85A, CCDC88B, CCDC92B, CCL15, CCM2L,
CCN2, CCNB1, CCNG2, CCNI, CCNJL, CCNYL1, CCP110, CCSER1, CCSER2, CCT5, CCT6P3, CCT8, CD164, CD22, CD274, CD276, CD47, CD6, CD81, CDAN1, CDC123, CDC20, CDC37, CDC42BPA, CDC42BPB,
CDC42EP1, CDC42EP4, CDC42SE1, CDC42SE2, CDCA3, CDCA8, CDH1, CDH2, CDH24, CDIP1, CDK10, CDK11A, CDK12, CDK13, CDK18, CDK2AP2, CDK4, CDK5, CDK5RAP1, CDK5RAP2, CDKL1, CDKL4, CDKL5, CDKN1A, CDKN1C,
CDKN2B, CDKN3, CDNF, CDPF1, CDR2L, CEBPA, CEBPB-AS1, CEBPG, CELF2, CELF4, CELSR2, CEMIP2, CENPA, CENPC, CENPM, CENPT, CENPU, CENPX, CEP131, CEP170, CEP192P1, CEP250, CEP44, CEP72, CEROX1,
CETN2, CETN3, CFAP119, CFAP161, CFAP184, CFAP206, CFAP36, CFAP418-AS1, CFAP52, CFAP57, CFAP61, CFAP69, CFAP96, CFB, CFDP1, CFLAR-AS1, CHAC1, CHAF1B, CHCHD10, CHD7, CHD8, CHDH, CHFR, CHIC1, CHILL1,
CHM, CHML, CHMP4A, CHMP4B, CHPT1, CHSY1, CHTF18, CIBAR1, CIC, CIPC, CIT, CITED1, CIZ1, CLASP2, CLASRP, CLCN3, CLDN10-AS1, CLDN23, CLDND2, CLEC16A, CLMP, CLN3, CLNS1A, CLOCK, CLP1,
CLPB, CLPP, CLSTN1, CLTA, CLTB, CLTC, CLUHP3, CMC4, CMTM4, CMTR2, CNIH2, CNIH3, CNN3, CNOT12, CNOT3, CNOT6, CNOT6L, CNOT7, CNPPD1, CNPY3, CNPY4, CNTNAP3, COA4, COA8, COASY,
COBL, COG6, COIL, COL12A1, COL16A1, COL4A5, COL4A6, COL5A1, COL6A1, COL6A2, COL9A2, COLEC11, COLGALT2, COMMD3, COMMD3-BMI1, COMMD4, COMMD8, COP1, COPB2, COPB2-DT, COPG1, COPRS, COPS3, COPS5, COPS7A,
COPS7B, COPZ1, COQ10A, COQ5, COQ6, CORO1C, CORO2A, COX16, COX5B, COX6C, COX6CP14, COX6CP7, COX7A2, COXFA4, CP, CPE, CPEB3, CPED1, CPLX2, CPNE8, CPOX, CPPED1, CPSF7, CPT1C, CPVL,
CRACD, CRAT, CRBN, CREB1, CREB3L2, CREB3L2-AS1, CREB5, CREBL2, CREG1, CREM, CRIP1, CRIP2, CRIP3, CRIPT, CRK, CRY2, CRYBG1, CRYM, CRYZ, CRYZL1, CSAD, CSGALNACT2-DT, CSK, CSNK1A1, CSNK1G1,
CSNK1G3, CSNK2A1, CSPG4, CSRNP2, CSRNP3, CSTBP1, CSTF3, CSTF3-DT, CT75, CTBP2, CTDSP1, CTDSPL2, CTNNA1, CTNNAL1, CTNNBIP1, CTNS, CTSC, CTSD, CUEDC1, CUL3, CUL4B, CUL9, CWC22, CXCL16, CXCR4,
CXorf58, CXXC1, CXXC4, CYB561A3, CYB561D1, CYB5R1, CYB5R5, CYBC1, CYCS, CYP2E1, CYP2R1, CYP4V2, CYTH1, DACT1, DACT3-AS1, DAP, DAP3, DAPK2, DAXX, DAZAP2, DBN1, DBNDD2, DBP, DCAF17, DCAF6,
DCAF8-DT, DCDC2, DCDC2B, DCHS1, DCLRE1C, DCTD, DCTN4, DCUN1D3, DCXR, DCXR-DT, DDAH1, DDB1, DDB2, DDHD2, DDIAS, DDR1, DDRGK1, DDX10, DDX11, DDX11L10, DDX18, DDX41, DDX47, DDX51, DDX55,
DDX59, DEDD, DEDD2, DEGS2, DENND10, DENND11, DENND1A, DENND1C, DENND2A, DENND2B, DENND3, DENND3-AS1, DENND4A, DENND4B, DENND6B, DEPDC1B, DEPDC4, DEPP1, DERA, DERL2, DFFA, DGAT1, DGKA, DGKZ, DGLUCY,
DGUOK, DHDH, DHPS, DHRS13, DHX32, DHX8, DIABLO, DIAPH3, DIDO1, DIP2A, DIRAS2, DIRC3, DISC1, DISP2, DKKL1, DLC1, DLD, DLG1, DLGAP1-AS6, DLGAP4, DLL1, DLL4, DLST, DLX1, DLX4,
DLX6, DMAC2L, DNA2, DNAAF10, DNAAF3, DNAAF9, DNAH2, DNAJA1, DNAJB1, DNAJB13, DNAJB4, DNAJB8, DNAJC11, DNAJC13, DNAJC18, DNAJC2, DNAJC4, DNAJC5B, DNM1, DNM2, DNM3, DNMBP, DNMT3B, DNPH1, DOCK11,
DOCK4, DOCK7, DOCK7-DT, DOK6, DOP1B, DPF1, DPF2, DPH3, DPP8, DPP9, DPY19L2P1, DPYD, DPYSL2, DR1, DRC8, DRD4, DSTN, DTWD1, DUS1L, DUSP11, DUSP13B, DUSP14, DUSP15, DUSP18, DUSP5,
DYNLT1, DYRK1A, DYRK1B, DYRK3, DYRK3-AS1, DYRK4, E2F1, E2F3, EARS2, EBF1, EBLN3P, EBNA1BP2, ECHDC2, ECI2-DT, ECPAS, ECSIT, ECT2, EDEM3, EDRF1, EED, EEF1A2, EEF1D, EEF2K, EFCAB10, EFCAB11,
EFCAB13, EFCAB14, EFCAB14-AS1, EFCAB7, EFEMP1, EFEMP2, EFNA4, EFNA4-EFNA3, EFNB1, EGFLAM, EGLN2, EGR1, EGR3, EHD3, EID1, EIF1AD, EIF2AK3, EIF2AK3-DT, EIF2B1, EIF2B2, EIF2B5, EIF2D, EIF2S1, EIF3B, EIF3J,
EIF3J-DT, EIF4A1, EIF4A2, EIF4E, EIF4E2, EIF4E3, EIF4ENIF1, EIF5A, EIF6, EIPR1, ELANE, ELAVL2, ELAVL3, ELK1, ELK3, ELK4, ELL, ELMO1, ELMO2, ELMO3, ELMOD3, ELOB, ELOVL1, ELP1, ELP3,
EMC10, EMC4, EML2, EML6, EMP3, ENDOV, ENOSF1, ENOX2, ENPP1, ENPP3, ENSA, ENSG00000124224, ENSG00000141979, ENSG00000158169, ENSG00000158747, ENSG00000159216, ENSG00000159239, ENSG00000164393, ENSG00000165121, ENSG00000170089, ENSG00000171570, ENSG00000176700, ENSG00000177337, ENSG00000177822, ENSG00000179038,
ENSG00000181222, ENSG00000182057, ENSG00000182257, ENSG00000183674, ENSG00000184220, ENSG00000186184, ENSG00000188002, ENSG00000188185, ENSG00000196295, ENSG00000198948, ENSG00000203441, ENSG00000203709, ENSG00000206120, ENSG00000206145, ENSG00000206828, ENSG00000213026, ENSG00000213204, ENSG00000214646, ENSG00000214796, ENSG00000215447, ENSG00000215790, ENSG00000217801, ENSG00000218300, ENSG00000219993, ENSG00000223508,
ENSG00000223635, ENSG00000223653, ENSG00000223725, ENSG00000223734, ENSG00000223745, ENSG00000224032, ENSG00000224063, ENSG00000224312, ENSG00000224647, ENSG00000225046, ENSG00000225183, ENSG00000225506, ENSG00000225511, ENSG00000225762, ENSG00000225808, ENSG00000225880, ENSG00000225978, ENSG00000225981, ENSG00000226054, ENSG00000226133, ENSG00000226239, ENSG00000226261, ENSG00000226564, ENSG00000226747, ENSG00000226864,
ENSG00000226954, ENSG00000227036, ENSG00000227141, ENSG00000227775, ENSG00000227799, ENSG00000227946, ENSG00000228015, ENSG00000228065, ENSG00000228111, ENSG00000228169, ENSG00000228624, ENSG00000228791, ENSG00000228814, ENSG00000228839, ENSG00000228903, ENSG00000228917, ENSG00000229498, ENSG00000229766, ENSG00000229931, ENSG00000230091, ENSG00000230185, ENSG00000230385, ENSG00000230415, ENSG00000230641, ENSG00000230658,
ENSG00000230710, ENSG00000230910, ENSG00000231160, ENSG00000231170, ENSG00000231294, ENSG00000231529, ENSG00000231802, ENSG00000231881, ENSG00000231916, ENSG00000232480, ENSG00000232789, ENSG00000232909, ENSG00000233098, ENSG00000233203, ENSG00000233547, ENSG00000233639, ENSG00000233672, ENSG00000233928, ENSG00000234193, ENSG00000234336, ENSG00000234350, ENSG00000234494, ENSG00000234928, ENSG00000235013, ENSG00000235354,
ENSG00000235408, ENSG00000235513, ENSG00000235586, ENSG00000235647, ENSG00000235848, ENSG00000235910, ENSG00000236617, ENSG00000236890, ENSG00000237118, ENSG00000237380, ENSG00000237601, ENSG00000237646, ENSG00000237945, ENSG00000238058, ENSG00000238132, ENSG00000238268, ENSG00000239899, ENSG00000239969, ENSG00000239985, ENSG00000240063, ENSG00000240524, ENSG00000240790, ENSG00000240869, ENSG00000241057, ENSG00000241990,
ENSG00000242242, ENSG00000243538, ENSG00000243766, ENSG00000243993, ENSG00000244036, ENSG00000244167, ENSG00000244619, ENSG00000244879, ENSG00000245526, ENSG00000245552, ENSG00000245904, ENSG00000246877, ENSG00000247049, ENSG00000247324, ENSG00000247570, ENSG00000247735, ENSG00000247853, ENSG00000248101, ENSG00000248235, ENSG00000248949, ENSG00000248993, ENSG00000249069, ENSG00000249352, ENSG00000249590, ENSG00000249740,
ENSG00000249898, ENSG00000250299, ENSG00000250629, ENSG00000250644, ENSG00000250654, ENSG00000250762, ENSG00000251015, ENSG00000251131, ENSG00000252045, ENSG00000253320, ENSG00000253390, ENSG00000253477, ENSG00000253520, ENSG00000253695, ENSG00000254367, ENSG00000254610, ENSG00000254635, ENSG00000254692, ENSG00000254732, ENSG00000254779, ENSG00000254854, ENSG00000255045, ENSG00000255054, ENSG00000255104, ENSG00000255136,
ENSG00000255145, ENSG00000255992, ENSG00000256030, ENSG00000256164, ENSG00000256377, ENSG00000256448, ENSG00000256591, ENSG00000256627, ENSG00000256827, ENSG00000256925, ENSG00000257129, ENSG00000257135, ENSG00000257155, ENSG00000257488, ENSG00000257681, ENSG00000257800, ENSG00000258048, ENSG00000258082, ENSG00000258404, ENSG00000258457, ENSG00000258507, ENSG00000258552, ENSG00000258658, ENSG00000258704, ENSG00000258741,
ENSG00000258752, ENSG00000258881, ENSG00000258982, ENSG00000259053, ENSG00000259066, ENSG00000259115, ENSG00000259132, ENSG00000259319, ENSG00000259348, ENSG00000259532, ENSG00000259562, ENSG00000259609, ENSG00000259621, ENSG00000259652, ENSG00000259786, ENSG00000259843, ENSG00000260081, ENSG00000260123, ENSG00000260282, ENSG00000260430, ENSG00000260493, ENSG00000260608, ENSG00000260778, ENSG00000261303, ENSG00000261514,
ENSG00000261595, ENSG00000261635, ENSG00000261832, ENSG00000262304, ENSG00000262481, ENSG00000262587, ENSG00000262879, ENSG00000263212, ENSG00000263293, ENSG00000263829, ENSG00000264057, ENSG00000264070, ENSG00000264176, ENSG00000264834, ENSG00000264914, ENSG00000265179, ENSG00000265451, ENSG00000265916, ENSG00000266202, ENSG00000266929, ENSG00000266933, ENSG00000266989, ENSG00000267166, ENSG00000267174, ENSG00000267239,
ENSG00000267321, ENSG00000267446, ENSG00000267475, ENSG00000267595, ENSG00000268163, ENSG00000268173, ENSG00000268266, ENSG00000268614, ENSG00000268643, ENSG00000269145, ENSG00000269388, ENSG00000269921, ENSG00000269954, ENSG00000269961, ENSG00000270008, ENSG00000270090, ENSG00000270136, ENSG00000270177, ENSG00000270604, ENSG00000270868, ENSG00000270876, ENSG00000270896, ENSG00000270982, ENSG00000271119, ENSG00000271335,
ENSG00000271361, ENSG00000271380, ENSG00000271538, ENSG00000271784, ENSG00000271855, ENSG00000272086, ENSG00000272139, ENSG00000272162, ENSG00000272438, ENSG00000272523, ENSG00000272562, ENSG00000272645, ENSG00000272772, ENSG00000272853, ENSG00000272888, ENSG00000272894, ENSG00000272896, ENSG00000272921, ENSG00000272931, ENSG00000273004, ENSG00000273015, ENSG00000273129, ENSG00000273249, ENSG00000273269, ENSG00000273297,
ENSG00000273537, ENSG00000274086, ENSG00000274344, ENSG00000274798, ENSG00000274915, ENSG00000274934, ENSG00000275406, ENSG00000275589, ENSG00000275646, ENSG00000275688, ENSG00000275871, ENSG00000276087, ENSG00000276609, ENSG00000276718, ENSG00000276805, ENSG00000277072, ENSG00000277444, ENSG00000277511, ENSG00000277524, ENSG00000277859, ENSG00000278964, ENSG00000278982, ENSG00000278987, ENSG00000278993, ENSG00000278998,
ENSG00000278999, ENSG00000279029, ENSG00000279183, ENSG00000279329, ENSG00000279340, ENSG00000279613, ENSG00000279631, ENSG00000279699, ENSG00000279758, ENSG00000279775, ENSG00000279803, ENSG00000279986, ENSG00000280161, ENSG00000280232, ENSG00000280265, ENSG00000280414, ENSG00000280426, ENSG00000280778, ENSG00000281079, ENSG00000281126, ENSG00000281348, ENSG00000282836, ENSG00000282840, ENSG00000283151, ENSG00000283234,
ENSG00000283269, ENSG00000283403, ENSG00000283485, ENSG00000283590, ENSG00000283619, ENTPD4, ENTPD6, EP300, EP300-AS1, EP400P1, EPB41, EPB41L3, EPB41L4B, EPHA4, EPHA7, EPHB1, EPHB3, EPHB4, EPHX2, EPM2A, EPM2AIP1, EPN1, EPOR, EPPK1, EPS15L1,
EPS8, EPS8L1, ERBIN, ERC1, ERCC4, ERF, ERG28, ERI3, ERICH6B, ESAM, ESF1, ESR2, ESRP1, ESRRA, ETAA1, ETFB, ETNK1, ETNK1-DT, ETNK2, ETS1, ETV4, ETV5, EVA1A, EWSR1, EXO1,
EXOC1, EXOC5, EXOC7, EXOSC8, EXTL3-AS1, EZR, F2RL2, FAAP20, FABP3, FABP5P3, FAIM, FAM107B, FAM110B, FAM111A, FAM111A-DT, FAM111B, FAM114A2, FAM117A, FAM120A, FAM120AOS, FAM124A, FAM131B, FAM13A, FAM13B, FAM156A,
FAM161B, FAM174B, FAM20A, FAM20B, FAM21EP, FAM221B, FAM227B, FAM228B, FAM229B, FAM237B, FAM3C, FAM53B, FAM76B, FAM86B1, FAM86FP, FAM87B, FAM89A, FANCL, FANCM, FANK1, FANK1-AS1, FASTK, FAT3, FAXDC2, FBH1,
FBN3, FBXL12, FBXL14, FBXL18, FBXL19, FBXL19-AS1, FBXL3, FBXL4, FBXL8, FBXO10, FBXO21, FBXO3, FBXO31, FBXO33, FBXO45, FBXO46, FBXO6, FBXW5, FBXW8, FCF1, FDFT1, FDXR, FEM1B, FERMT2, FERRY3,
FGD1, FGD2, FGD4, FGD5-AS1, FGF1, FGF12, FGFR1OP2, FGGY, FHIP1A, FHIP1A-DT, FHIP2B, FHL3, FIBIN, FIGN, FILIP1, FKBP15, FKBP3, FKBP4, FLII, FLJ30679, FLJ38576, FLNA, FLNB, FLRT3, FLVCR2,
FLYWCH1, FMN1, FMO4, FMR1, FNBP1, FNBP4, FNDC3A, FNIP2, FNTA, FOCAD-AS1, FOSL2, FOXA2, FOXC1, FOXD1, FOXD3-AS1, FOXF2, FOXK2, FOXP4, FOXP4-AS1, FPGT, FPGT-TNNI3K, FREM1, FRG1, FRG1-DT, FRMD3,
FRMD4B, FRMD8, FRMPD1, FRRS1, FRS2, FRS3, FRZB, FSIP2, FSTL3, FTCDNL1, FTSJ1, FTSJ3, FURIN, FUS, FUT8, FXYD5, FYTTD1, FZD1, FZD2, FZD3, FZD5, FZD8, FZD9, G2E3, G6PC3,
G6PD, GABBR1, GABPB1, GABRD, GAD2, GAK, GALM, GALNT11, GALNT12, GALNT13, GALNT3, GALNT6, GAPDHP22, GAREM1, GARIN2, GARIN5A, GARIN5B, GARNL3, GAS7, GATAD1, GBA1, GBA1LP, GBE1, GBX1, GBX2,
GCAT, GCC1, GCDH, GCLM, GCN1, GCNT2, GCNT2P1, GDAP1, GDPGP1, GEMIN7, GEMIN8, GET1, GET4, GFI1, GFM1, GFOD2, GFPT1, GFPT2, GFRA1, GGACT, GGCX, GGT1, GHDC, GHR, GHRHR,
GHRL, GID8, GINS1, GINS3, GINS4, GJA1, GJA3, GJC1, GJC3, GLI1, GLIPR2, GLMP, GLOD4, GLRX3, GLS, GLS2, GLT8D1, GLUD1P2, GLUD1P3, GM2A, GMDS, GMDS-DT, GMEB2, GMFG, GMNN,
GMPS, GNA13, GNA15-DT, GNAI3, GNAO1, GNAO1-DT, GNAS, GNB2, GNB4, GNG12-AS1, GNG4, GNPDA1, GOLGA3, GOLGA4, GOLGA5, GOLGA7B, GOLGA8A, GOLGB1, GOLPH3, GOLT1B, GON4L, GORASP1, GOSR1, GOT1, GOT1-DT,
GPAA1, GPALPP1, GPATCH3, GPBP1, GPD1, GPHRA, GPLD1, GPNMB, GPR107, GPR137C, GPR160, GPR161, GPR162, GPR20, GPR3, GPR85, GPSM1, GRAMD2B, GRHL1, GRIA2, GRID1-AS2, GRIK3, GRIK4, GRIK5, GRIN1,
GRIN3B, GRIP1, GRK4, GRK6, GRM1, GRM3, GRM4, GSDMA, GSK3A, GSKIP, GSTM3, GSTO1, GSX1, GTF2F2, GTF2H3, GTF2IP4, GTF2IP5, GTF2IRD1P1, GTF3C1, GTF3C3, GTF3C5, GTPBP3, GTPBP6, GUSBP1, GXYLT1,
GZF1, H1-2, H2AC20, H2AZ2-DT, H2BC13, H2BC15, H2BC18, H2BC21, H2BC4, H2BC8, H3-3A, H3-3B, H4C8, HABP4, HACD3, HACL1, HACL2, HAGLR, HAND2, HAND2-AS1, HAR1B, HARBI1, HAUS4, HAUS5, HAUS5-DT,
HBM, HBP1, HCG18, HCG20, HCG27, HCP5, HDAC5, HDAC6, HDAC8, HDGF, HDGFL3, HDLBP, HEATR1, HEATR6, HECA, HECTD1, HECTD2, HECW2, HES4, HEXB, HEXIM1, HEY1, HEY2, HGSNAT, HHIP,
HHIP-AS1, HIBCH, HIC1, HID1, HIF1AN, HIP1R, HIRA, HIVEP1, HJURP, HK1, HLA-DMA, HLA-DPA1, HLA-DQA1, HLCS, HM13, HMG20B, HMGB2, HMGCR, HMGN4, HMMR, HNF4A-AS1, HNF4G, HNRNPA0, HNRNPA1, HNRNPAB,
HNRNPLL, HNRNPR, HNRNPU, HOOK1, HOXA-AS3, HOXA10-AS, HOXA13, HOXA4, HOXB7, HOXB9, HOXC11, HOXC4, HOXD1, HOXD3, HOXD8, HP1BP3, HPCA, HPCAL1, HPS4, HPSE, HR, HRAS, HS6ST1, HSD11B1L, HSD11B2
